Transcription factor: E4f1 (E4F transcription factor 1)
Species: Mus musculus
Database: TFLink, small-scale evidence

Targets (2):
- Ccna2 (cyclin A2): inferred by curator [TRRUST]; PMID 29087512, 11283272
- Ids (iduronate 2-sulfatase): inferred by curator [TRRUST]; PMID 20231279, 29087512
